Organism: Arabidopsis thaliana
Source: Gene Ontology annotations
Aspect: cellular component
Evidence codes: IDA direct assay

Genes annotated directly (4):
- AT3G10680 (HSP20-like chaperones superfamily protein): located in, IDA PMID:28970334
- AT3G15380 (Plasma-membrane choline transporter family protein): located in, IDA PMID:25008948
- SEOa: is active in, IDA PMID:28859375
- SEOR1: is active in, IDA PMID:28859375

GO term: sieve plate
A part of the cell wall of a sieve tube member that bears one or more highly specialized sieve areas.
Identifier: GO:0097218
Parent terms: is a cellular anatomical structure; part of plant-type cell wall
